Organism: Homo sapiens
Source: Enrichr library Rare Diseases GeneRIF Gene Lists
Set type: genes associated with a disease
Resource: https://www.ncbi.nlm.nih.gov/gene/about-generif

Genes (161):
STAT4 CCR2 DEFB4A PON1 KIR2DL4 KIR2DP1 SERPINE1 TNFSF13B IFNG IL37 F2 CTLA4 MICA TLR2 KIR2DL2 FCGR3B IL23A NFKBIA HMOX1 CFB JAK2 JAK1 CRP CCR1 ITGA2
IRF5 KIR2DL5A LTA IL33 NLRP3 TNFRSF1B ETS1 KIR2DS3 IL15RA TNFSF13 IL15 CFH SPP1 THBD HLA-E STAT3 HLA-C TGFBR1 NOS3 CCL2 DEFA1 NOD2 ITGAX MMP2 UBAC2
VEGFA MIR146A PROCR KIR2DS4 KIR3DL2 TGFBR3 ACE MIR155 IL17F ICAM1 IRF1 F5 MVK TBX21 RORC C5 CXCR1 IL10 HLA-B HLA-G CCL5 IL2RA TRIM39 IL1A TNFAIP3
SUMO4 CXCR2 GSTM1 KIR3DP1 IL1RN TGFB1 CFI KIR2DS2 TREM1 NOS2 IL12RB2 MEFV KIR2DS5 MIR196A2 NAT2 CDH5 ENO1 PDCD1 SOD2 KIR3DL3 ERAP1 IL6R HLA-DRB1 TRAF5 IL27
KIR3DL1 FCN2 IFNA1 HLA-A IL18 KIR2DS1 LEP IL22 HLA-DQA1 TIRAP MPO P2RX7 CD28 MBL2 PROZ TLR7 TNFRSF1A CCL21 SLC11A1 FCGR2A IL12A IL1B CD40 IL17A IL12B
HNRNPA2B1 GATA3 TNF CYP1A1 FCGR3A KIR2DL3 MMP9 FOXP3 IL2 HLA-DQB1 CXCL8 CXCL10 IL23R KIR2DL1 KIR3DS1 IL4 TLR9 IL6 FCRL3 ANGPT1 TYMS VDR KLRC1 RETN NFKB1
ABCB1 GSTT1 MTHFR GZMB CPB2 PLAUR TLR4 PTPN22 IFNAR2 CCR5 CYP2C19

Set: Panuveitis
